21-hydroxylase deficiency
Homo sapiens, Enrichr library DisGeNET

Set type: genes associated with a disease
Resource: https://www.disgenet.org

Genes (30):
AR, BRD2, C4A, C4B, C4B_2, CFC1, CRH, CSF2, CYP11B1, CYP17A1, CYP21A1P, CYP21A2, CYP2B6, CYP2C19, CYP3A4, DKK1, FPR2, GLO1, GNRH1, HLA-B, HLA-DOA, HSD17B6, HSD3B2, NR3C1, POMC,
TNFRSF11B, TNXA, TNXB, TRIM27, TXNRD1
